# Basic leucine zipper proteins

Organism: Homo sapiens
Source: HGNC gene groups

The Basic Leucine Zipper Domain ( bZIP domain ) is found in many DNA binding eukaryotic proteins. One part of the domain contains a region that mediates sequence specific DNA binding properties and the leucine zipper that is required to hold together (dimerize) two DNA binding regions. The DNA binding region comprises a number of basic amino acids such as arginine and lysine. Proteins containing this domain are transcription factors.

Members (40):
ATF1, ATF2, ATF3, ATF4, ATF5, ATF6, ATF6B, ATF7, BACH1, BACH2, BATF, BATF2, BATF3, CEBPA, CEBPB, CEBPD, CEBPE, CEBPG, CREB1, CREB5, CREBL2, CREBRF, CREBZF, CREM, DDIT3,
FOS, FOSB, FOSL1, FOSL2, JDP2, JUN, JUNB, JUND, NFE2, NFE2L1, NFE2L2, NFE2L3, NFIL3, NFILZ, XBP1

Further genes annotated to more specific terms (15):
CREB3L4, TEF, CREB3, MAFF, MAFG, NRL, MAFB, MAFK, CREB3L3, HLF, CREB3L2, DBP, CREB3L1, MAF, MAFA

Identifier: HGNC group 506
Child terms with annotated genes: PAR bZIP family (3); CREB3 transcription factor family (CREB3) (5); MAF bZIP transcription factor family  (MAF) (7)
